Gene list: PMC9632455-hoac043 Supplementary st3.xlsx-Down-regulated genes-Supplementary Table SIII Down-regulated Genes - Down-Regulated Genes In Receptive Epithelium Receptive Stroma And In Both Cell Types
Species: Homo sapiens
Database: Enrichr library Rummagene signatures
Study: PMC9632455
Set type: gene sets mined from supplementary tables of open-access papers
Resource: https://rummagene.com/

Labelled down (71):
- H4C5 (H4 clustered histone 5)
- CABYR (calcium binding tyrosine phosphorylation regulated)
- DENND2B (DENN domain containing 2B)
- PKHD1L1 (PKHD1 like 1)
- CNTLN (centlein)
- H2AC21 (H2A clustered histone 21)
- ESR1 (estrogen receptor 1)
- HMG20A (high mobility group 20A)
- RASSF4 (Ras association domain family member 4)
- ADAT2 (adenosine deaminase tRNA specific 2)
- H4C9 (H4 clustered histone 9)
- H4C1 (H4 clustered histone 1)
- PCDH7 (protocadherin 7)
- H4C4 (H4 clustered histone 4)
- ABCC5 (ATP binding cassette subfamily C member 5)
- CTNNA2 (catenin alpha 2)
- SPDEF (SAM pointed domain containing ETS transcription factor)
- H4C15 (H4 clustered histone 15)
- CCDC171 (coiled-coil domain containing 171)
- CCDC170 (coiled-coil domain containing 170)
- DHRS4L1 (dehydrogenase/reductase 4 like 1 (pseudogene))
- IGFBP2 (insulin like growth factor binding protein 2)
- H1-4 (H1.4 linker histone, cluster member)
- UBE2T (ubiquitin conjugating enzyme E2 T)
- PRR15 (proline rich 15)
- H4C11 (H4 clustered histone 11)
- H4C6 (H4 clustered histone 6)
- HPGD (15-hydroxyprostaglandin dehydrogenase)
- CSTF3 (cleavage stimulation factor subunit 3)
- DHRS4L2 (dehydrogenase/reductase 4 like 2)
- SERPINA5 (serpin family A member 5)
- PCDH10 (protocadherin 10)
- H4C16 (H4 histone 16)
- TK1 (thymidine kinase 1)
- FABP6 (fatty acid binding protein 6)
- RTKN2 (rhotekin 2)
- DHRS4 (dehydrogenase/reductase 4)
- MBP (myelin basic protein)
- SULT2B1 (sulfotransferase family 2B member 1)
- TMEM91 (transmembrane protein 91)
- H4C8 (H4 clustered histone 8)
- SPATS2 (spermatogenesis associated serine rich 2)
- CDCA7 (cell division cycle associated 7)
- H1-5 (H1.5 linker histone, cluster member)
- H4C12 (H4 clustered histone 12)
- FOLR1 (folate receptor alpha)
- COL1A2 (collagen type I alpha 2 chain)
- H4C2 (H4 clustered histone 2)
- EPB41L2 (erythrocyte membrane protein band 4.1 like 2)
- TTF2 (transcription termination factor 2)
- H4C3 (H4 clustered histone 3)
- RCC1 (regulator of chromosome condensation 1)
- PLEKHH2 (pleckstrin homology, MyTH4 and FERM domain containing H2)
- ZC3H14 (zinc finger CCCH-type containing 14)
- TCERG1 (transcription elongation regulator 1)
- NFIA (nuclear factor I A)
- PEG10 (paternally expressed 10)
- CFAP119 (cilia and flagella associated protein 119)
- HMGN5 (high mobility group nucleosome binding domain 5)
- H4C14 (H4 clustered histone 14)
- BTG3 (BTG anti-proliferation factor 3)
- H2BC18 (H2B clustered histone 18)
- NME4 (NME/NM23 nucleoside diphosphate kinase 4)
- H4C13 (H4 clustered histone 13)
- ALPL (alkaline phosphatase, biomineralization associated)
- WDR77 (WD repeat domain 77)
- CDC20B (cell division cycle 20B)
- ATAD5 (ATPase family AAA domain containing 5)
- MAML3 (mastermind like transcriptional coactivator 3)
- GREM2 (gremlin 2, DAN family BMP antagonist)
- PGR (progesterone receptor)
